Organism: Homo sapiens
Source: DIANA-TarBase v9

Targets supported by PAR-CLIP (5):
MARVELD2 INTS7 ALDH1A3 MTSS2 DAB1

microRNA: hsa-miR-3929
